microRNA set: PPP2R2B
Species: Homo sapiens
Database: miEAA, miRTarBase mature

microRNAs (13):
hsa-miR-765 hsa-miR-6804-5p hsa-miR-6825-5p hsa-miR-6883-5p hsa-miR-6785-5p hsa-miR-548aa hsa-miR-548ap-3p hsa-miR-665 hsa-miR-30e-3p hsa-miR-548t-3p hsa-miR-4779 hsa-miR-4728-5p hsa-miR-149-3p
